GO term: meiosis I spindle assembly checkpoint signaling
Species: Candida dubliniensis CD36
Database: Gene Ontology annotations
Description: Any spindle assembly checkpoint that is involved in meiosis I.
Identifier: GO:1905318
Synonyms: meiosis I spindle assembly checkpoint
Parent terms: is a meiotic spindle assembly checkpoint signaling; is a negative regulation of meiosis I
Aspect: biological process
Evidence codes: IEA electronic annotation

Genes annotated directly (2):
- MAD2 (spindle checkpoint protein): acts upstream of or within, IEA
- BUB1 (protein kinase): acts upstream of or within, IEA
